chronic mucocutaneous candidiasis
Homo sapiens, GenCC gene-disease validity submissions

Identifier: MONDO:0015279

Genes (5):
- CLEC7A (C-type lectin domain containing 7A): supportive (autosomal dominant, Orphanet) PMID:19864674
- IL17F (interleukin 17F): supportive (autosomal dominant, Orphanet) PMID:21350122
- IL17RA (interleukin 17 receptor A): supportive (autosomal dominant, Orphanet) PMID:21350122
- IL17RC (interleukin 17 receptor C): supportive (autosomal dominant, Orphanet) PMID:25918342
- TRAF3IP2 (TRAF3 interacting protein 2): supportive (autosomal dominant, Orphanet) PMID:24120361
